Disease: ichthyosis with erythrokeratoderma
Species: Homo sapiens
Database: GenCC gene-disease validity submissions
Identifier: MONDO:0957783

Genes (1):
- KLK11 (kallikrein related peptidase 11): strong (autosomal dominant, PanelApp Australia) PMID:36689511 PMID:37212630
